Organism: Xenopus laevis
Source: Gene Ontology annotations
Aspect: molecular function
Evidence codes: IEA electronic annotation

Genes annotated directly (3):
- pmm1.L: enables, IEA
- pmm1.S: enables, IEA
- pmm2.L: enables, IEA

GO term: phosphomannomutase activity
Catalysis of the reaction: alpha-D-mannose 1-phosphate = D-mannose 6-phosphate.
Identifier: GO:0004615
Parent terms: is a intramolecular phosphotransferase activity
